Set: Fetal Development-L2-Cerebrum-Microglia
Species: Homo sapiens
Database: Enrichr library Azimuth 2023
Set type: marker genes of a cell type
Resource: https://azimuth.hubmapconsortium.org/

Genes (9):
- DOCK4 (dedicator of cytokinesis 4)
- EPB41L2 (erythrocyte membrane protein band 4.1 like 2)
- FRMD4A (FERM domain containing 4A)
- SFMBT2 (Scm like with four mbt domains 2)
- UTY (ubiquitously transcribed tetratricopeptide repeat containing, Y-linked)
- SPP1 (secreted phosphoprotein 1)
- PDE4B (phosphodiesterase 4B)
- ST6GALNAC3 (ST6 N-acetylgalactosaminide alpha-2,6-sialyltransferase 3)
- SLC9A9 (solute carrier family 9 member A9)
